ZNF620 (zinc finger protein 620)
Homo sapiens, ChEA3 tissue library, circulatory

Content: genes co-expressed with the factor in samples of this tissue

Co-expressed genes (300):
ING3, ZNF669, RP11-506B6.7, PLEKHD1, ARID3B, TRPM8, GBP6, DAND5, RP11-820K3.2, RPL30P4, NDE1P2, LRRC37A9P, AC008753.3, LMNTD1, FAM161A, IL12RB1, RPL37P6, PTMAP2, PDE6B, ZNF85, RPSAP21, LDHBP1, SLC36A3, RP11-483G21.3, CTD-3035D6.1,
BNIP3P37, TBC1D27P, TMEM45B, DMBX1, PTMAP4, CYP17A1, SLC9A4, RPL27AP5, HECW1, HERC2P8, STMND1, RPL9P3, HERC2P5, LRRC37A7P, H3-5, PMAIP1, RP11-613M5.2, FMO9P, TXNP4, EIF1P7, RPL21P106, LINS1, TTC16, AC004953.1, RPS27P29,
PNLIPP1, RP11-467I20.3, RP11-531F16.3, RP11-289K10.1, RPL35P4, RP11-153I24.5, DNAH3, TMEM145, SLCO1A2, RP11-57C19.2, TCERG1L, HSP90AB7P, RP11-247I13.3, NUP42, AP006285.1, AP006285.2, TPM3P8, HAMP, KCTD19, RP1-182O16.1, AKAP8, TADA2A, AC005480.1, MYT1L, RPL34P27,
CTD-2542C24.2, RP13-15M17.1, RPL36AP45, KRT42P, B3GNT6, MTM1, RPL21P11, GRM7, RPL34P34, RP11-147I3.1, HSH2D, RPL21P131, RP1L1, RP11-30K9.1, AGXT, CTD-2547L16.3, RP11-627K11.1, TEFM, TBC1D30, ELOCP33, EXD1, FAM153CP, CDH12, TMEM213, PTMAP8,
NSL1, RP11-50D9.1, NCF1, RP11-1099M24.8, RAD51C, MTCO3P21, XPA, ATP1B4, ODCP, CTD-3105H18.18, PLA2G2C, PTPRCAP, CCDC62, RP11-267J23.1, RP11-290O12.1, RP11-267J23.4, HYPK, RP11-390M11.1, CTB-167G5.6, RP5-1099D15.1, RPL3P9, RP11-43D4.2, SVOP, RBM48, MIER1,
FSAF1, RPL21P8, MAGEA10, DYDC1, RPS20P14, TTC33, RP11-550C4.4, AC008565.1, SLA2, LINC01347, CSKMT, ATP1A4, RP11-941H19.1, CREM, PRR23C, RBM8A, DPYSL5, CABP4, RPSAP12, SYNE4, IL23R, RPL8P2, RP11-215A21.2, CTD-2568A17.1, RPL10P3,
QTRT2, RP11-466F5.6, WNT9B, ARIH2OS, FRG2, PRDX1P1, RP11-586D19.1, AC111155.1, LIN28B, TMC1, MPZL3, RP3-417G15.1, GIMAP7, GDF9, HSP90AA4P, RP3-499B10.3, AC002075.4, SLC26A8, KCNC2, KRTAP9-6, MTND4P35, RP11-1396O13.2, TUBD1, ST3GAL6, SEPTIN7P8,
SLC12A3, PRSS27, RPL23AP48, RP11-407P2.1, SPATA1, BCL11B, FBXW10, RP11-805L22.2, DPP10, BNIP3P28, TRAF6, SMIM31, RPL36AP40, TXNP5, GPR12, RP3-423B22.5, ARL11, OR7E94P, ACBD7, CELP, AL354828.2, IGSF1, HAUS3, TADA1, RP11-543P15.1,
MTPAP, MRPS17P1, SNRPFP1, RP11-325O24.5, TEX14, CTD-2349P21.1, RP11-507M3.1, SLC18B1, CFAP74, AKNAD1, RPL12P21, CHN2, ZYG11A, ZNF530, AC093826.1, ASZ1, RPL34P6, AC131263.1, MAST1, HYAL4, RIOK1, DNAAF1, ZNF724, MS4A2, NPM1P27,
ELAVL2, DNAAF6, ZSCAN10, USP9YP4, ZFR2, AC145141.1, ZNF716, COX6B2, CXCR6, HMGB1P10, SLC68A1, AL353662.1, AC017081.1, AC017081.3, KLK2, AL645728.1, PA2G4P4, TNRC6C, TAF8, SLIRP-OT1, TOE1, RCL1, BCL2L15, B2M, RUNX3,
NOL8, TSPAN10, BATF, AARD, RP11-248J23.5, ACSL6, ZNF157, H3-3B, DBR1, RP1-228H13.1, DRC3, RPL21P122, FAM227B, GALNTL5, ATP5MKP1, CD247, RP3-476K8.4, IQANK1, AP001052.1, RP4-612B18.1, OR4A14P, DGKB, RBFOX3, AL049794.1, AC006386.1,
AC012005.1, RP11-318C24.1, RPL36AP41, PDCL3, ZKSCAN3, AC098614.1, USP3, P2RY10, EREG, TASL, CDC14A, RPS7P6, MED6, ATCAY, SRSF7, ZNF430, FHAD1, TCF23, WFDC8, RP11-253E3.1, CD6, RP5-1052M9.1, MAGEB10, RP11-492M23.2, RP11-8P13.1
